Influenza Life Cycle
Homo sapiens, Harmonizome dataset Reactome Pathways 2014

Link: http://www.reactome.org/PathwayBrowser/#/R-HSA-168255
Set type: pathway

Genes (135):
- KPNB1 (karyopherin subunit beta 1)
- NUP214 (nucleoporin 214)
- HSPA1A (heat shock protein family A (Hsp70) member 1A)
- RPS9 (ribosomal protein S9)
- POLR2I (RNA polymerase II subunit I)
- RPL3L (ribosomal protein L3 like)
- NUP50 (nucleoporin 50)
- RPS15 (ribosomal protein S15)
- NUP188 (nucleoporin 188)
- XPO1 (exportin 1)
- NUP43 (nucleoporin 43)
- RPS25 (ribosomal protein S25)
- RPL34 (ribosomal protein L34)
- POLR2D (RNA polymerase II subunit D)
- RPS27 (ribosomal protein S27)
- RPS17 (ribosomal protein S17)
- RPLP2 (ribosomal protein lateral stalk subunit P2)
- RPL23A (ribosomal protein L23a)
- SEH1L (SEH1 like nucleoporin)
- GTF2F1 (general transcription factor IIF subunit 1)
- RPS3A (ribosomal protein S3A)
- NUP58 (nucleoporin 58)
- RPS13 (ribosomal protein S13)
- RPL13 (ribosomal protein L13)
- POLR2H (RNA polymerase II, I and III subunit H)
- CALR (calreticulin)
- RPL41 (ribosomal protein L41)
- NUP205 (nucleoporin 205)
- RPL36 (ribosomal protein L36)
- RAN (RAN, member RAS oncogene family)
- NUP37 (nucleoporin 37)
- POM121 (POM121 transmembrane nucleoporin)
- RPS11 (ribosomal protein S11)
- RANBP2 (RAN binding protein 2)
- RPL12 (ribosomal protein L12)
- RPS29 (ribosomal protein S29)
- RPS27A (ribosomal protein S27a)
- GRSF1 (G-rich RNA sequence binding factor 1)
- RPL13A (ribosomal protein L13a)
- NUP35 (nucleoporin 35)
- NUP210 (nucleoporin 210)
- RPL22 (ribosomal protein L22)
- RPL37 (ribosomal protein L37)
- POLR2B (RNA polymerase II subunit B)
- POLR2K (RNA polymerase II, I and III subunit K)
- RPSA (ribosomal protein SA)
- NUP133 (nucleoporin 133)
- RPL21 (ribosomal protein L21)
- RPS20 (ribosomal protein S20)
- RPS18 (ribosomal protein S18)
- RPL10A (ribosomal protein L10a)
- RPS2 (ribosomal protein S2)
- RAE1 (ribonucleic acid export 1)
- CANX (calnexin)
- RPS16 (ribosomal protein S16)
- RPL7 (ribosomal protein L7)
- RPL4 (ribosomal protein L4)
- RPL36A (ribosomal protein L36a)
- RPS23 (ribosomal protein S23)
- RPL32 (ribosomal protein L32)
- RPL27A (ribosomal protein L27a)
- RPL7A (ribosomal protein L7a)
- RPS26 (ribosomal protein S26)
- RPL37A (ribosomal protein L37a)
- NUP155 (nucleoporin 155)
- RPS21 (ribosomal protein S21)
- RPS3 (ribosomal protein S3)
- RPL29 (ribosomal protein L29)
- NUP42 (nucleoporin 42)
- NUP98 (nucleoporin 98 and 96 precursor)
- RPS4Y1 (ribosomal protein S4 Y-linked 1)
- RPL26 (ribosomal protein L26)
- POLR2J (RNA polymerase II subunit J)
- IPO5 (importin 5)
- RPS24 (ribosomal protein S24)
- NUP54 (nucleoporin 54)
- RPL11 (ribosomal protein L11)
- NUP107 (nucleoporin 107)
- RPL15 (ribosomal protein L15)
- TPR (translocated promoter region, nuclear basket protein)
- RPLP0 (ribosomal protein lateral stalk subunit P0)
- DNAJC3 (DnaJ heat shock protein family (Hsp40) member C3)
- RPL26L1 (ribosomal protein L26 like 1)
- NUP160 (nucleoporin 160)
- POLR2F (RNA polymerase II, I and III subunit F)
- KPNA1 (karyopherin subunit alpha 1)
- RPS7 (ribosomal protein S7)
- FAU (FAU ubiquitin like and ribosomal protein S30 fusion)
- UBA52 (ubiquitin A-52 residue ribosomal protein fusion product 1)
- RPS28 (ribosomal protein S28)
- POLR2A (RNA polymerase II subunit A)
- RPL39 (ribosomal protein L39)
- RPS6 (ribosomal protein S6)
- RPS12 (ribosomal protein S12)
- RPL17 (ribosomal protein L17)
- RPL9 (ribosomal protein L9)
- NUP153 (nucleoporin 153)
- POLR2E (RNA polymerase II, I and III subunit E)
- NUP88 (nucleoporin 88)
- RPLP1 (ribosomal protein lateral stalk subunit P1)
- RPS10 (ribosomal protein S10)
- RPL31 (ribosomal protein L31)
- RPL18A (ribosomal protein L18a)
- RPS5 (ribosomal protein S5)
- RPS4X (ribosomal protein S4 X-linked)
- RPL24 (ribosomal protein L24)
- CLTA (clathrin light chain A)
- RPS14 (ribosomal protein S14)
- RPL35A (ribosomal protein L35a)
- RPL14 (ribosomal protein L14)
- RPL23 (ribosomal protein L23)
- RPL28 (ribosomal protein L28)
- RPS8 (ribosomal protein S8)
- POLR2G (RNA polymerase II subunit G)
- RPL35 (ribosomal protein L35)
- POLR2C (RNA polymerase II subunit C)
- NUP93 (nucleoporin 93)
- RPL38 (ribosomal protein L38)
- RPL8 (ribosomal protein L8)
- RPL6 (ribosomal protein L6)
- NUP62 (nucleoporin 62)
- RPL18 (ribosomal protein L18)
- NUP85 (nucleoporin 85)
- RPL30 (ribosomal protein L30)
- HSP90AA1 (heat shock protein 90 alpha family class A member 1)
- RPS15A (ribosomal protein S15a)
- POLR2L (RNA polymerase II, I and III subunit L)
- GTF2F2 (general transcription factor IIF subunit 2)
- RPL27 (ribosomal protein L27)
- RPL3 (ribosomal protein L3)
- AAAS (aladin WD repeat nucleoporin)
- RPL19 (ribosomal protein L19)
- RPL5 (ribosomal protein L5)
- RPS19 (ribosomal protein S19)
- RPL10 (ribosomal protein L10)
